# RP11-280O1.2

Organism: Homo sapiens
Source: miEAA, NPInter precursor

microRNAs (2):
hsa-mir-216b, hsa-mir-6838
